# epicardial cell to mesenchymal cell transition

Organism: Gallus gallus
Source: Gene Ontology annotations
Aspect: biological process
Evidence codes: IEA electronic annotation; TAS traceable author statement

A transition where an epicardial cell loses apical/basolateral polarity, severs intercellular adhesive junctions, degrades basement membrane components and becomes a migratory mesenchymal cell. The epicardium is a part of the pericardium.

Genes annotated directly (4):
- FGF1 (fibroblast growth factor 1): involved in, TAS PMID:20299672; IEA
- FGF2 (fibroblast growth factor 2): involved in, TAS PMID:20299672; IEA
- FGFR1 (fibroblast growth factor receptor 1): involved in, TAS PMID:20299672
- VEGFA (vascular endothelial growth factor A): involved in, TAS PMID:20299672

Identifier: GO:0003347
Parent terms: is a epithelial to mesenchymal transition
